ASH-3
Homo sapiens, Harmonizome dataset COSMIC Cell Line Gene Mutation Profiles

cell line derived from -666 (Catalogue of Somatic Mutations In Cancer)

Set type: cell line
Association: gene-cell line associations by mutation of gene in cell line
Measurement: gene mutation by data aggregation

Genes (866):
ABCA12, ABCA3, ABCA4, ABCA9, ABCG5, ABHD17C, ADA, ADAM15, ADAMTS2, ADAMTS9, ADCK5, ADCY8, ADGRB3, ADGRE4P, ADGRG4, ADGRG5, ADGRL3, AFF2, AGO4, AHNAK, AHNAK2, AKAP13, AKAP4, ALDH18A1, ALDH7A1,
ALG10, ALK, ALOX12B, AMER1, AMY2A, AMY2B, ANGPTL2, ANKLE2, ANKMY1, ANKRD11, ANKRD12, ANKRD13B, ANKRD16, ANKRD26, ANKRD30A, ANKRD49, ANKRD52, ANKRD62, ANO7, ANXA4, AP3D1, AP4E1, AP4M1, APBB2, APOB,
APOL4, AQP3, ARAP2, ARHGAP17, ARHGAP28, ARHGAP44, ARHGEF10L, ARHGEF19, ARL6, ART3, ASAH1, ASB12, ASB5, ASH1L, ASPM, ASTN1, ASXL3, ATAD3C, ATCAY, ATG16L2, ATG2A, ATP8A1, ATR, ATXN3, AZI2,
B3GNT4, BAHD1, BAX, BCORL1, BDH2, BEND7, BLTP3B, BSN, BTAF1, BTN3A3, C1QB, C1QTNF8, C8B, CACNA1I, CACNA1S, CACNA2D4, CAD, CAMK1, CAND2, CASR, CASS4, CASZ1, CATSPERG, CATSPERT, CBLIF,
CC2D1B, CCBE1, CCDC144A, CCDC149, CCDC17, CCDC27, CCDC39, CCDC42, CCDC74A, CCDC80, CCDC85A, CCL7, CD48, CDC20B, CDC42EP1, CDH19, CDH4, CDH6, CDKAL1, CDKL5, CDX4, CDYL, CELA2A, CELSR3, CENPE,
CEP85L, CERS4, CERS6, CFAP263, CHEK2, CHRAC1, CHRNB1, CIITA, CLCA2, CLCN2, CLEC4M, CNOT12, CNTN1, CNTN2, COA7, COBL, COL20A1, COL4A4, COL5A3, COL7A1, COLQ, COPA, COPB1, CORIN, CORO1B,
CPAP, CPEB2, CPNE6, CPS1, CRBN, CRHR1, CRYBG1, CS, CSE1L, CSMD1, CSMD3, CSPG4, CTDSP2, CTSF, CTU2, CUBN, CUL9, CWF19L1, CWF19L2, CYLD, CYP24A1, CYP26A1, CYP4A22, CYP4Z1, CYRIA,
D2HGDH, DCAF11, DCHS1, DCUN1D1, DDI1, DDX31, DDX52, DDX59, DENND1A, DENND4B, DHX15, DHX40, DLG2, DLG5, DLL1, DMRTC2, DMTF1, DNAAF1, DNAH5, DNAH7, DNAJB5, DNAJC1, DNAJC13, DNAJC16, DNALI1,
DNMT3B, DOC2A, DOT1L, DPAGT1, DPP9, DQX1, DRC2, DRC3, DSCAM, DSG1, DSP, DST, DVL3, DYNC2H1, DZIP1L, E2F7, E4F1, ECHDC2, ECM1, EEF1AKMT2, EFNA5, EIF3G, ELAPOR2, ELN, ELOA2,
ELP2, ENPP1, EPG5, EPHB6, EPPK1, EPS8L3, ERCC6, ERN2, ETV5, EVC, EVC2, EXOC5, F8, F9, FAABTP, FAM135B, FAM149A, FAM187A, FAM227A, FAM47A, FAM86B2, FANCD2, FAT1, FBH1, FBN2,
FBXO25, FBXO41, FBXO46, FBXO5, FBXO8, FCGBP, FCGR2A, FCN1, FCRLB, FGFRL1, FH, FHOD1, FLT3, FMN2, FMO4, FNDC3B, FNDC7, FOXS1, FRAS1, FRMD4A, FRMD6, FRMPD4, FSTL4, FUT4, GABRG3,
GASK1A, GASK1B, GDF2, GFER, GFRAL, GIPR, GLI1, GLI2, GLS, GLT1D1, GLYCTK, GNAI3, GNAS, GNPAT, GOLGA3, GOLGA8H, GOLIM4, GON4L, GP2, GPAT2, GPI, GPR141, GRAMD1A, GRB10, GRIA3,
GRIN3B, GRK1, GRM1, GRM4, GRM5, GRM6, GSR, GSTA2, GSTM5, H2AC12, H2AC15, HAGH, HAS2, HEATR1, HEATR5A, HEATR5B, HELZ2, HEPH, HERC2, HERC5, HLA-C, HMCN1, HMGXB3, HNRNPM, HOOK1,
HRH4, HS3ST4, HS3ST6, HS6ST2, HSP90AB1, HSPA9, HSPG2, HYAL3, HYDIN, ICA1, ICE1, ICE2, IFT140, IGFN1, IGLL5, IGSF1, IL12RB1, IL12RB2, IL18BP, IL1R1, IMMP2L, INHBE, INO80, INPP4A, INPP4B,
INSC, INSR, IP6K3, IQCE, IQGAP3, IRF5, IRGC, ITGA2B, ITGAL, JAML, JCAD, JUN, KALRN, KATNIP, KBTBD4, KCNB1, KCNH5, KCNH8, KCNK13, KCNK17, KCNK18, KCNMB3, KCNQ2, KEL, KHDRBS3,
KHK, KIAA0825, KIF21A, KIR3DX1, KLF12, KLF8, KLHDC8B, KLHL1, KLHL4, KLHL40, KLHL5, KLK6, KLRK1, KMO, KRT18, KRT26, KRT27, KRT39, KRT83, KRT8P11, KRT9, KRTAP1-1, KRTAP5-1, KRTAP5-10, LAMA2,
LAMA3, LAMC2, LAMP3, LATS1, LBP, LETM2, LGI1, LHX6, LILRA1, LILRA4, LILRB4, LIMK2, LINS1, LIX1, LPIN1, LRFN3, LRIT1, LRP2, LRRC27, LRRC52, LRRC71, LSP1, LTBP2, LTBR, LUM,
LXN, LYSMD4, LYZL4, MAGI3, MAN2B2, MAP3K19, MAP3K4, MAP3K9, MAP4K4, MAPK13, MASP1, MAST1, MBD5, MBOAT1, MCTP1, MEAF6, MEPE, METTL4, MGAM, MIA3, MIB2, MIIP, MKNK2, MLC1, MLKL,
MMP13, MOS, MOXD1, MRC2, MRGPRX2, MROH2A, MRPL44, MRPL54, MRPS9, MSH5, MTAP, MTBP, MTCL1, MTMR8, MTMR9, MTSS2, MUC16, MUC4, MUC5AC, MUC5B, MVK, MYH13, MYLK, MYO7B, MYO9A,
MYSM1, NACA, NADK, NAV2, NBEA, NBPF4, NCAN, NCKAP5, NEK10, NFE2, NFKB2, NIBAN3, NIFK, NKAIN3, NLRP3, NLRP7, NNT, NOC2L, NOD1, NOD2, NOTCH2, NOTCH3, NPHP4, NRAS, NRG3,
NRIP3, NRXN1, NT5C3B, NTRK3, NUP133, NUP62, NUP98, NWD1, NWD2, NXNL1, OBSCN, OCRL, OGFRL1, OPN1SW, OR10G6, OR10T2, OR13F1, OR2G2, OR2L1P, OR2M3, OR2M4, OR2T27, OR2T8, OR4M1, OR4M2,
OR4N2, OR51B2, OR51F1, OR51G2, OR51I1, OR51M1, OR51Q1, OR52A5, OR52E8, OR52W1, OR5A1, OR6B3, OR8J3, OTOGL, OVCH1, OVGP1, P2RX1, P2RX4, PADI4, PANK4, PANX3, PARD3, PATJ, PAX4, PCBP4,
PCDH15, PCDHGA12, PCDHGB3, PDE11A, PDE6A, PDE9A, PDYN, PENK, PIH1D2, PIK3C2B, PIP5K1B, PIRT, PKD1, PKN3, PKP2, PKP4, PLAU, PLCD4, PLCE1, PLCH1, PLEKHG3, PLOD3, PLPP3, PNKP, PNN,
PODXL, POLG, POLI, POLR3K, POM121L2, POMT1, POTEC, POU5F1B, POU5F2, PPFIA4, PPM1J, PPWD1, PRAMEF10, PRB2, PRDM1, PRICKLE4, PRKAR1B, PRKCG, PRKDC, PRMT5, PRODH2, PRR25, PRUNE2, PSG8, PSMB5,
PSMD10, PTEN, PTGER4, PTH2R, PTPRK, PYHIN1, QARS, RABGAP1L, RAD50, RAD51D, RAI1, RANBP2, RAPGEFL1, RAPSN, RASAL2, RASGRF1, RBBP7, RBM10, RBMS2, RBP3, RERG, RETSAT, RFX4, RIN3, RIPOR3,
RNASE1, RNF186, RNF212, RNF43, RP1L1, RPA3, RPAP3, RPGRIP1, RPIA, RPL3L, RPP21, RTL8C, RTN2, RTN4, RXFP2, SAAL1, SACS, SAFB, SALL1, SAMD11, SAMD4A, SATB1, SCAF4, SCAF8, SCG3,
SCN10A, SCN11A, SCN3A, SCN5A, SCP2, SCRIB, SDK2, SEC16B, SERHL2, SERPINB3, SERPINB4, SETD1A, SETD5, SH3GL1, SHKBP1, SIAE, SIRPB1, SIX3, SKA1, SLBP, SLC11A1, SLC16A12, SLC18A2, SLC1A2, SLC22A1,
SLC26A9, SLC2A3, SLC30A10, SLC35A1, SLC35B2, SLC39A5, SLC44A1, SLC4A7, SLC5A9, SLC7A14, SLC9A1, SLC9D1, SLIT1, SLX4, SMARCD2, SMC2, SNRNP40, SNRNP48, SOHLH2, SP100, SPECC1, SPEG, SPIDR, SPINK5, SPTA1,
SPTAN1, SPTBN5, SRCAP, ST14, ST6GALNAC3, STAB1, STAB2, STK33, STRAP, STRN, STT3B, STX2, SUGP2, SULF1, SUN1, SV2B, SVEP1, SVIL, SYCP2, SYCP3, SYN2, SYNE1, SYNM, SYNPO2L, SYT3,
SYT4, TADA3, TANC2, TAPBPL, TARS2, TCFL5, TCHHL1, TDRD1, TDRD12, TECR, TENM1, TESMIN, TET3, TF, THOC1, TLE3, TLR7, TM4SF5, TMCC1, TMEM131, TMEM135, TMEM185A, TMEM186, TMEM41A, TMEM52B,
TMEM54, TNF, TNFAIP3, TNR, TNRC18, TNS1, TNXB, TOGARAM1, TOP3B, TP53, TPR, TPRKB, TRAF1, TREX1, TRH, TRIB2, TRIM29, TRIM48, TRIM59, TRIM71, TRPC4, TRPC5, TRPC6, TRPM2, TRPV3,
TSGA10, TSPYL4, TSSK2, TTC7B, TTLL6, TTN, TTPAL, UAP1, UBA7, UFM1, ULK1, ULK4, UMODL1, UNC13A, UROC1, USH2A, USP24, USP26, USP47, USP6, USP9X, VANGL2, VGLL1, VGLL4, VIL1,
VPS13D, VPS18, VPS8, VWA5B1, VWA8, VWCE, WASHC2C, WDFY4, WDPCP, WDR26, WDR70, WDR75, WDR81, WNK1, XCR1, XKR3, XKR9, XPNPEP2, XPO1, YBX1, YTHDC2, ZBBX, ZBTB11, ZCCHC2, ZCCHC9,
ZFAT, ZFYVE26, ZMAT1, ZMYND8, ZNF148, ZNF175, ZNF236, ZNF253, ZNF257, ZNF266, ZNF410, ZNF425, ZNF473, ZNF486, ZNF492, ZNF518A, ZNF518B, ZNF544, ZNF597, ZNF600, ZNF623, ZNF716, ZNF732, ZNF737, ZNF773,
ZNF792, ZNF808, ZNF812P, ZNF841, ZNF879, ZNF880, ZNFX1, ZNRF4, ZP1, ZRSR2, ZSCAN20, ZSCAN5B, ZSCAN5DP, ZSWIM2, ZSWIM6, ZZEF1
